Organism: Homo sapiens
Source: DIANA-TarBase v9

Targets supported by HITS-CLIP (3):
- CCDC47 (coiled-coil domain containing 47)
- DGKE (diacylglycerol kinase epsilon)
- FAT1 (FAT atypical cadherin 1)

microRNA: hsa-miR-1468-3p
